NONHSAG032574
Homo sapiens, miEAA, NPInter mature

microRNAs (3):
hsa-miR-330-3p, hsa-miR-495-3p, hsa-miR-5688
